# ZOTEPINE

Organism: Homo sapiens
Source: DGIdb

Targets (15):
- ADRA2B (adrenoceptor alpha 2B): inhibitor; GuideToPharmacology
- DRD2 (dopamine receptor D2): inhibitor; GuideToPharmacology
- DRD3 (dopamine receptor D3): inhibitor; GuideToPharmacology
- DRD4 (dopamine receptor D4): inhibitor; GuideToPharmacology
- HRH1 (histamine receptor H1): inhibitor; GuideToPharmacology
- HTR1A (5-hydroxytryptamine receptor 1A): inhibitor; GuideToPharmacology
- HTR1B (5-hydroxytryptamine receptor 1B): inhibitor; GuideToPharmacology
- HTR1D (5-hydroxytryptamine receptor 1D): inhibitor; GuideToPharmacology
- HTR1E (5-hydroxytryptamine receptor 1E): inhibitor; GuideToPharmacology
- HTR2A (5-hydroxytryptamine receptor 2A): inhibitor; GuideToPharmacology, TTD
- HTR2C (5-hydroxytryptamine receptor 2C): inhibitor; GuideToPharmacology
- HTR6 (5-hydroxytryptamine receptor 6): inhibitor; GuideToPharmacology
- HTR7 (5-hydroxytryptamine receptor 7): inhibitor; GuideToPharmacology
- SLC6A2 (solute carrier family 6 member 2): inhibitor; GuideToPharmacology
- SLC6A4 (solute carrier family 6 member 4): inhibitor; GuideToPharmacology
